Organism: Caenorhabditis elegans
Source: Gene Ontology annotations
Aspect: molecular function
Evidence codes: ISS sequence or structural similarity

Genes annotated directly (1):
- gpa-16 (Guanine nucleotide-binding protein alpha-16 subunit): enables, ISS PMID:10192394

GO term: GDP binding
Binding to GDP, guanosine 5'-diphosphate.
Identifier: GO:0019003
Parent terms: is a guanyl ribonucleotide binding; is a anion binding
